microRNA set: glutamate-gated calcium ion channel activity (GO:0022849)
Species: Rattus norvegicus
Database: miEAA, GO Annotations indirect mature

microRNAs (2):
- rno-miR-132-3p
- rno-miR-139-5p
